Organism: Caenorhabditis elegans
Source: Gene Ontology annotations
Aspect: biological process
Evidence codes: IEA electronic annotation

Genes annotated directly (1):
- mat-3 (Cell division cycle protein 23 homolog): involved in, IEA

Further genes annotated to more specific terms (19):
- spdl-1 (Spindly-like protein spdl-1)
- cyb-3 (G2/mitotic-specific cyclin-B3)
- gfi-3 (Protein gfi-3)
- knl-1 (Outer kinetochore KNL1 complex subunit knl-1)
- apc-11 (Anaphase-promoting complex subunit 11)
- air-2 (Aurora/IPL1-related protein kinase 2)
- zyg-11 (Early embryogenesis protein zyg-11)
- rod-1 (Kinetochore-associated protein rod-1)
- etc-1 (E3 ubiquitin-protein ligase etc-1)
- csc-1 (Chromosome segregation and cytokinesis defective protein 1)
- rmif-2 (RecQ-mediated genome instability protein 2 homolog)
- such-1 (Suppressor of spindle checkpoint defect 1)
- rbx-1 (RING-box protein 1)
- bir-1 (Chromosomal passenger complex protein bir-1)
- ndc-80 (Kinetochore protein ndc-80)
- emb-27 (Cell division cycle protein 16 homolog)
- cul-2 (Cullin-2)
- elc-1 (Elongin-C)
- knl-3 (Kinetochore NuLl)

GO term: positive regulation of chromosome separation
Any process that activates or increases the frequency, rate or extent of chromosome separation.
Identifier: GO:1905820
Synonyms: up regulation of chromosome separation; up-regulation of chromosome separation; upregulation of chromosome separation
Parent terms: is a positive regulation of cell cycle process; is a regulation of chromosome separation
Regulates: positively regulates chromosome separation
Child terms with annotated genes: positive regulation of mitotic sister chromatid separation (14); positive regulation of meiotic chromosome separation (7)
